autosomal recessive intellectual developmental disorder 59
Mus musculus, Alliance of Genome Resources disease annotations

An autosomal recessive intellectual developmental disorder that has material basis in homozygous mutation in the IMPA1 gene on chromosome 8q21.

Identifier: DOID:0081221
Synonyms: IMPA1-RELATED CONDITION; INTELLECTUAL DISABILITY, AUTOSOMAL RECESSIVE 59; mental retardation, autosomal recessive 59; MRT59
Parent terms: is a autosomal recessive intellectual developmental disorder
Evidence codes: IEA electronic annotation

Associated genes (1):
- Impa1 (inositol (myo)-1(or 4)-monophosphatase 1): implicated via orthology, IEA based on IMPA1 (Hsa)
